lymphocyte activation
Sus scrofa, Gene Ontology annotations

A change in morphology and behavior of a lymphocyte resulting from exposure to a specific antigen, mitogen, cytokine, chemokine, cellular ligand, or soluble factor.

Identifier: GO:0046649
Parent terms: is a leukocyte activation
Child terms with annotated genes: establishment of lymphocyte polarity (2); immunological synapse formation (4); lymphocyte activation involved in immune response (71); lymphocyte differentiation (115); natural killer cell activation (43); T cell activation (140); B cell activation (88); lymphocyte proliferation (20)
Aspect: biological process
Evidence codes: IEA electronic annotation

Genes annotated directly (2):
- CD86 (CD86 molecule): involved in, IEA
- SLAMF1 (signaling lymphocytic activation molecule family member 1): involved in, IEA

Further genes annotated to more specific terms (215):
A0A287B199, A0A4X1W6J7, A0A5G2QHB7, A0A5G2QMF6, A0A8W4F7R3, ADA, ADAM17, ADGRG3, AIRE, ANXA1, AP3B1, ASCL2, ATF2, ATM, ATP11C, AXL, BAG6, BATF, BTK, C3, CCL19, CD19, CD2, CD22, CD244,
CD276, CD28, CD3D, CD3E, CD3G, CD4, CD40, CD40LG, CD44, CD48, CD6, CD70, CD74, CD79A, CD79B, CD81, CD84, CD8A, CDH17, CEBPG, CHD7, CORO1A, CTPS1, CTSV, CXCR5,
DCAF1, DLL1, DLL4, DOCK10, DPP4, EBI3, ELF4, EMP2, ENTPD7, EOMES, EPHB2, EXOSC3, EXOSC6, F2RL1, FLT3, FLT3LG, FNIP1, FOXN1, FOXP3, FYN, GAPT, GATA3, GJA1, GLI3, GPHRA,
GPR183, GPS2, HSH2D, HSPD1, ICAM1, ICOS, IFN-ALPHA-1, IFN-ALPHA-10, IFN-ALPHA-15, IFN-ALPHA-8, IFN-DELTA-2, IFN-DELTA-6, IFN-OMEGA-2, IFN-OMEGA-5, IFN-OMEGA-7, IFNB1, IFNE, IKZF1, IKZF3, IL10, IL12B, IL21, IL2RG, IL4, IL6,
IL6R, INS, IRF2BP2, IRF4, ITGAL, ITK, JAG2, KIT, KLRK1, KMT2A, LAT2, LAX1, LCK, LEP, LEPR, LFNG, LOC100155760, LOC100156074, LOC100156936, LOC100513868, LOC100737904, LOC110260994, LRRC8A, LY6D, LY9,
LYL1, MALT1, MDK, MEF2C, MEN1, MFNG, MS4A1, MSN, MTOR, NCK1, NCR3, NFIL3, NFKBIZ, NHEJ1, NLRC3, NOC4L, P49879, PBX1, PCYT1A, PDCD5, PDP2, PECAM1, PHB1, PHF14, PIK3CD,
PIK3R1, PLCG2, PLXNA1, POU2AF1, PRF1, PRR7, PTK2B, PTPN6, PTPRC, RABL3, RAG1, RAG2, RASGRP1, RBX1, RELB, RHOA, RHOH, RIPK3, RNF8, RSAD2, SANBR, SCART1, SCRIB, SEMA4A, SH2D1A,
SHH, SLA2, SLAMF6, SLAMF7, SLAMF9, SLC25A5, SLC39A7, SMC2, SMC4, SOX4, SPIB, SPN, ST3GAL1, STAT3, STAT5A, STAT5B, STOML2, STX11, STXBP2, TBK1, TBX21, TGFB1, THEMIS, TMEM98, TMIGD2,
TNFSF18, TNFSF8, TOX, TPD52, TRAF2, TREM2, TREML2, TYROBP, USP44, VAMP7, VAMP8, VAV1, ZBTB46, ZBTB7A, ZBTB7B
